microRNA set: telencephalon regionalization (GO:0021978)
Species: Mus musculus
Database: miEAA, GO Annotations indirect mature

microRNAs (27):
- mmu-miR-106b-5p
- mmu-miR-126a-5p
- mmu-miR-129-5p
- mmu-miR-17-5p
- mmu-miR-1897-5p
- mmu-miR-1912-3p
- mmu-miR-20a-5p
- mmu-miR-210-3p
- mmu-miR-27a-3p
- mmu-miR-291a-3p
- mmu-miR-294-5p
- mmu-miR-295-5p
- mmu-miR-3109-3p
- mmu-miR-344d-3p
- mmu-miR-344e-3p
- mmu-miR-362-5p
- mmu-miR-378b
- mmu-miR-410-3p
- mmu-miR-425-5p
- mmu-miR-501-5p
- mmu-miR-541-5p
- mmu-miR-669a-3-3p
- mmu-miR-669a-3p
- mmu-miR-669o-3p
- mmu-miR-687
- mmu-miR-7a-5p
- mmu-miR-9-5p
